Organism: Rattus norvegicus
Source: Rat Genome Database disease ontology annotations
Evidence codes: ISO sequence orthology; ISS sequence or structural similarity

Genes annotated directly (1):
- Nr2f1 (nuclear receptor subfamily 2, group F, member 1): ISO from OMIM; ISO from ClinVar PMID:24462372; ISS from MouseDO

Disease: Bosch-Boonstra-Schaaf optic atrophy syndrome
A syndrome characterized by delayed development, moderate intellectual disability, and optic atrophy that has material basis in heterozygous mutation in the NR2F1 gene on chromosome 5q15.
Identifier: DOID:0112226
Synonyms: BBSOAS; NR2F1-RELATED CONDITION; NR2F1-RELATED DISORDERS; optic atrophy-intellectual disability syndrome
Parent terms: is a autosomal dominant disease; is a syndromic intellectual disability; is a syndrome; is a Hereditary Optic Atrophies; is a Developmental Disabilities
